Organism: Mus musculus
Source: TransmiR v3, ChIP-seq

Level 1: binding at a predicted promoter (59):
- mmu-mir-7036a
- mmu-mir-103-1
- mmu-mir-5119
- mmu-mir-24-1
- mmu-mir-5620
- mmu-mir-12197
- mmu-mir-3083b
- mmu-mir-1934
- mmu-mir-3057
- mmu-mir-8091
- mmu-mir-7a-1
- mmu-mir-7b
- mmu-mir-106b
- mmu-mir-138-2
- mmu-mir-7012
- mmu-mir-702
- mmu-mir-12192
- mmu-mir-1946b
- mmu-mir-6992
- mmu-mir-497b
- mmu-mir-1191b
- mmu-mir-93
- mmu-mir-688
- mmu-mir-18a
- mmu-mir-1967
- mmu-mir-6937
- mmu-mir-7040
- mmu-mir-25
- mmu-mir-20a
- mmu-mir-3473c
- mmu-mir-6236
- mmu-mir-5627
- mmu-mir-1893
- mmu-mir-12206
- mmu-mir-3473d
- mmu-mir-598
- mmu-mir-6927
- mmu-mir-12186
- mmu-mir-7039
- mmu-mir-27b
- mmu-mir-12185
- mmu-mir-1933
- mmu-mir-92a-1
- mmu-mir-8111
- mmu-mir-19b-1
- mmu-mir-484
- mmu-mir-19a
- mmu-mir-17
- mmu-mir-12180
- mmu-mir-23b
- mmu-mir-1970b
- mmu-mir-7673
- mmu-mir-3098
- mmu-mir-652
- mmu-mir-101c
- mmu-mir-339
- mmu-mir-7085
- mmu-mir-5615-1
- mmu-mir-1942

Level 2: binding at a promoter supported by high-throughput data (207):
mmu-mir-3066, mmu-mir-101b, mmu-mir-7017, mmu-mir-6987, mmu-mir-207, mmu-mir-5623, mmu-mir-6909, mmu-mir-33, mmu-mir-700, mmu-mir-3077, mmu-mir-7078, mmu-mir-6967-2, mmu-mir-6945, mmu-mir-6966, mmu-mir-704, mmu-mir-331, mmu-mir-7034, mmu-mir-8097, mmu-mir-7074, mmu-mir-1291, mmu-mir-7009, mmu-mir-7652, mmu-mir-7021, mmu-mir-706, mmu-mir-3097,
mmu-mir-7054, mmu-mir-6897, mmu-mir-1931, mmu-mir-5618, mmu-mir-1843b, mmu-mir-7116, mmu-mir-7669, mmu-mir-7675, mmu-mir-6985, mmu-mir-6962, mmu-mir-7051, mmu-mir-7027, mmu-mir-1936, mmu-mir-3618, mmu-mir-6989, mmu-mir-1955, mmu-mir-7024, mmu-mir-6769b, mmu-mir-8118, mmu-mir-7682, mmu-mir-7005, mmu-mir-1306, mmu-mir-1929, mmu-mir-6990, mmu-mir-687,
mmu-mir-1966, mmu-mir-7667, mmu-mir-7013, mmu-mir-7045, mmu-mir-6900, mmu-mir-6899, mmu-mir-27a, mmu-mir-1892, mmu-mir-7089, mmu-mir-6541, mmu-mir-3084-2, mmu-mir-6975, mmu-mir-678, mmu-mir-6994, mmu-mir-6965, mmu-mir-6925, mmu-mir-7067, mmu-mir-330, mmu-mir-7026, mmu-mir-7090, mmu-mir-6984, mmu-mir-6998, mmu-mir-3572, mmu-mir-7073, mmu-mir-7650,
mmu-mir-7670, mmu-mir-6967-1, mmu-mir-5098, mmu-mir-5122, mmu-let-7a-1, mmu-mir-7003, mmu-let-7g, mmu-mir-6951, mmu-mir-3569, mmu-mir-7042, mmu-mir-6407, mmu-mir-1930, mmu-mir-7647, mmu-mir-6959, mmu-mir-5106, mmu-mir-3091, mmu-mir-697, mmu-mir-6971, mmu-mir-6931, mmu-mir-6986, mmu-mir-1957a, mmu-mir-7065, mmu-mir-7115, mmu-mir-6418, mmu-mir-3082,
mmu-mir-5123, mmu-mir-719, mmu-mir-7651, mmu-mir-7019, mmu-mir-103-2, mmu-mir-8107, mmu-mir-6953, mmu-mir-7048, mmu-mir-22, mmu-mir-7237, mmu-mir-5131, mmu-mir-7015, mmu-mir-3058, mmu-mir-5113, mmu-mir-8098, mmu-mir-8101, mmu-mir-6911, mmu-mir-185, mmu-mir-3474, mmu-mir-7063, mmu-mir-6905, mmu-mir-1982, mmu-mir-1249, mmu-mir-6954, mmu-mir-7053,
mmu-mir-378a, mmu-mir-5134, mmu-mir-1894, mmu-mir-343, mmu-mir-693, mmu-mir-8112, mmu-mir-148b, mmu-mir-7030, mmu-mir-505, mmu-mir-24-2, mmu-mir-26a-2, mmu-mir-7674, mmu-mir-7031, mmu-mir-3101, mmu-let-7d, mmu-mir-7077, mmu-mir-6956, mmu-mir-709, mmu-mir-7001, mmu-mir-3061, mmu-mir-6904, mmu-mir-6946, mmu-mir-744, mmu-mir-7064, mmu-mir-7036b,
mmu-mir-6934, mmu-mir-301a, mmu-mir-546, mmu-mir-6970, mmu-mir-1938, mmu-mir-128-1, mmu-mir-3069, mmu-mir-6943, mmu-mir-1949, mmu-mir-30d, mmu-mir-3112, mmu-mir-7677, mmu-mir-7655, mmu-mir-3060, mmu-mir-5133, mmu-mir-5616, mmu-mir-6952, mmu-mir-7648, mmu-mir-664, mmu-mir-7037, mmu-mir-7578, mmu-mir-6930, mmu-mir-7663, mmu-mir-6940, mmu-mir-7653,
mmu-mir-7082, mmu-mir-8094, mmu-mir-3064, mmu-let-7f-1, mmu-mir-8114, mmu-mir-23a, mmu-mir-7238, mmu-mir-3960, mmu-mir-2861, mmu-mir-3084-1, mmu-mir-3473a, mmu-mir-5121, mmu-mir-3473f, mmu-mir-7068, mmu-mir-6908, mmu-mir-7084, mmu-mir-6955, mmu-mir-3535, mmu-mir-219b, mmu-mir-3076, mmu-mir-6964, mmu-mir-3094, mmu-mir-6910, mmu-mir-677, mmu-mir-877,
mmu-mir-3062, mmu-mir-1950, mmu-mir-7664, mmu-mir-8102, mmu-mir-7049, mmu-mir-6907, mmu-mir-707

Transcription factor: Bap1 (Brca1 associated protein 1)
